Gene set: Complement Classical Pathway
Species: Homo sapiens
Database: Enrichr library Elsevier Pathway Collection
Set type: genes taking part in a curated pathway
Resource: http://www.transgene.ru/disease-pathways/

Genes (13):
- C1R (complement C1r)
- C1S (complement C1s)
- C2 (complement C2)
- C3 (complement C3)
- C3AR1 (complement C3a receptor 1)
- C4B (complement C4B (Chido/Rodgers blood group))
- C5 (complement C5)
- C5AR1 (complement C5a receptor 1)
- C5AR2 (complement C5a receptor 2)
- C6 (complement C6)
- C7 (complement C7)
- C8A (complement C8 alpha chain)
- C9 (complement C9)
